Compound: vincristine
Species: Homo sapiens
Database: DrugCentral

Targets (13):
- TUBB2A (tubulin beta 2A class IIa): inhibitor; mechanism of action; tumour-associated antigen
- TUBB8 (tubulin beta 8 class VIII): inhibitor; mechanism of action; tumour-associated antigen
- TUBB4B (tubulin beta 4B class IVb): inhibitor; mechanism of action; tumour-associated antigen
- TUBB (tubulin beta class I): inhibitor; mechanism of action; tumour-associated antigen
- TUBB1 (tubulin beta 1 class VI): inhibitor; mechanism of action; tumour-associated antigen
- ABCB1 (ATP binding cassette subfamily B member 1): transporter
- ABCC1 (ATP binding cassette subfamily C member 1 (ABCC1 blood group)): transporter
- TUBB4A (tubulin beta 4A class IVa): inhibitor; mechanism of action; tumour-associated antigen
- TUBB3 (tubulin beta 3 class III): inhibitor; mechanism of action; tumour-associated antigen
- ABCC2 (ATP binding cassette subfamily C member 2): transporter
- TUBB2B (tubulin beta 2B class IIb): inhibitor; mechanism of action; tumour-associated antigen
- ABCC10 (ATP binding cassette subfamily C member 10): transporter
- TUBB6 (tubulin beta 6 class V): inhibitor; mechanism of action; tumour-associated antigen
